Transcription factor: SOX13 (SRY-box transcription factor 13) (part 3 of 3)
Species: Homo sapiens
Database: UniBind robust binding sites
Method: ChIP-seq peaks with a well-placed motif match, within 1000 bases of a transcription start site; from most of the collection's experiments

Genes with a site, most supported first, continued:
EBF4 PANK2 ENSG00000229539 AL133396.2 RASSF2 SHLD1 FERMT1 HSPBAP1P1 RPL23AP6 JAG1 ENSG00000230990 SPTLC3 AL050320.1 ESF1 NDUFAF5 KIF16B BFSP1 RRBP1 SNX5 MGME1 RBBP9 SEC23B DTD1 AL121759.2 RNA5SP477
LOC284788 CST5 APMAP AL035661.2 ENSG00000279322 GINS1 ENSG00000236542 AL078587.1 AL078587.2 MCTS2 ABALON ENSG00000226239 POFUT1 PLAGL2 KIF3B ENSG00000287850 ENSG00000286311 C20orf203 RPL12P3 RALY RALY-AS1 AHCY CDC42P1 MMP24 ENSG00000279253
ENSG00000204183 GDF5 CEP250 MIR1289-1 ENSG00000290934 ERGIC3 FER1L4 RBM39 ENSG00000289872 LOC124904972 ENSG00000219608 EPB41L1 AAR2 DSN1 MTCL2 TLDC2 MANBAL BLCAP ACTR5 SACK1D MAFB TOP1 PLCG1 PLCG1-AS1 ENSG00000232493
GDAP1L1 ENSG00000168746 TNNC2 SNX21 CTSA NEURL2 SLC13A3 LOC100131496 PREX1 CSE1L CSE1L-DT DDX27 KRT18P4 ENSG00000231265 UBE2V1 RN7SL672P RIPOR3 ZFP64 TSHZ2 ENSG00000231703 ENSG00000197670 BCAS1 CYP24A1 AL133335.2 MC3R
MIMS2 RTF2 AL109806.2 RAE1 ATP5F1E ENSG00000289837 MTG2 ENSG00000289537 ENSG00000130703 ADRM1 MRGBP DIDO1 AL096828.1 GMEB2 MHENCR STMN3 PCMTD2 IQSEC3P3 CYCSP42 USP25 MIR99AHG LINC01549 C21orf91 CHODL MRPL39
APP AP001439.1 MAP3K7CL ENSG00000156273 SCAF4 MIS18A-AS1 MRAP-AS1 URB1 ENSG00000256073 DNAJC28 ITSN1 CRYZL1 LINC00310 KCNE1 RCAN1 LINC00160 RUNX1-AS1 ENSG00000234703 SETD4 ENSG00000236677 RNU6-992P SIM2 TTC3 PIGP DSCR9
ENSG00000288266 GET1 ENSG00000227406 GET1-SH3BGR LCA5L SH3BGR MX1 LINC00112 LINC00479 PRDM15 ABCG1 PDE9A MIR6070 HSF2BP RRP1B AATBC ENSG00000289546 ENSG00000288593 ENSG00000289857 TSPEAR-AS1 KRTAP10-4 ENSG00000236382 ENSG00000288842 BX322557.1 LINC00316
COL18A1 COL18A1-AS2 SLC19A1 SPATC1L ENSG00000228404 C21orf58 PCNT LOC128092249 ENSG00000289511 AC007666.2 BID LINC00528 MICAL3 PEX26 AC016027.1 ENSG00000288683 USP18 CLTCL1 ENSG00000287146 HIRA UFD1 CDC45 COMT ARVCF TANGO2
DGCR8 MIR3618 AC006547.2 TRMT2A RANBP1 RTN4R DGCR6L AC007663.3 AC007731.3 CCDC74BP1 ENSG00000285314 LZTR1 AC002470.1 THAP7 THAP7-AS1 YDJC CCDC116 SDF2L1 LOC107985532 MIR301B ENSG00000284630 YPEL1 ENSG00000232515 IGLV5-37 ZNF280A
ENSG00000275772 ENSG00000226420 RSPH14 ZDHHC8BP ENSG00000227755 LOC124900476 GUSBP11 ENSG00000290440 SMARCB1 ENSG00000218537 CABIN1 LRRC75B ENSG00000237601 CRYBB2P1 HPS4 SRRD TPST2 Z95115.2 AL049536.1 TTC28 HSCB CCDC117 ZNRF3 C22orf31 KREMEN1
RNU6-810P RHBDD3 EWSR1 LOC102723305 NIPSNAP1 ZMAT5 UQCR10 AC004882.3 LOC105372988 SEC14L2 SMTN PRR14L YWHAH YWHAH-AS1 AL008719.1 RTCB MB APOL6 RBFOX2 APOL4 ENSG00000235237 CARD10 PDXP POLR2F C22orf23
POLR2F-AS1 PICK1 BAIAP2L2 MAFF CSNK1E TPTEP2-CSNK1E ENSG00000291015 KCNJ4 DMC1 GTPBP1 NPTXR CBX6 AL022318.1 GRAP2 TNRC6B ENSG00000261202 ENSG00000229999 RPL4P6 MCHR1 EP300 MIR1281 EP300-AS1 CHADL RANGAP1 TEF
TOB2 ENSG00000289841 PHF5A ACO2 DESI1 XRCC6 SREBF2 CENPM SEPTIN3 CYP2D6 ENSG00000227370 NDUFA6-DT RRP7BP POLDIP3 Z93241.1 RNU12 CYB5R3 ENSG00000274717 TTLL1 BIK Z82214.1 SCUBE1-AS1 ENSG00000224856 KRT18P23 NUP50
KIAA0930 FBLN1 LINC02925 ALG12 CRELD2 BX539320.1 TRABD MAPK12 PLXNB2 PPP6R2 SYCE3 MAPK8IP2 ENSG00000275981 BHLHE40-AS1 EDEM1 AC026202.3 ENSG00000291007 SRGAP3 SRGAP3-AS4 SETD5 BRK1 VGLL4 TAMM41 IQSEC1 ENSG00000223398
HDAC11 HDAC11-AS1 ENSG00000228242 ENSG00000290044 SLC6A6 RPS24P10 HACL1 BTD ANKRD28 AC090953.2 RAB5A EFHB UBE2E1 ENSG00000223791 NR1D2 ENSG00000272554 TOP2B MIR4442 ENSG00000287774 LINC01985 KRT18P15 CMTM6 ENSG00000237676 RPL23AP43 RN7SL296P
FBXL2 LOC124909362 CLASP2 GOLGA4 ITGA9-AS1 CTDSPL ENSG00000290076 VILL PLCD1 ACVR2B EXOG WDR48 SCN11A GORASP1 TTC21A RPSA ENTPD3-AS1 LOC105377043 ENSG00000287415 TRAK1 LOC124906232 ZNF852 ZKSCAN7 ENSG00000186448 ENSG00000233509
SETD2 ENSG00000227398 SNORD13P3 KIF9 KLHL18 PTPN23 PTPN23-DT ELP6 RPS27P30 CAMP CCDC51 TMA7 SHISA5 PFKFB4 UCN2 UQCRC1 IP6K2 ENSG00000285416 QARS1 USP19 CIMIP7 AMT GMPPB IP6K1 UBA7
MON1A RBM6 GNAI2 U73169.1 LINC03143 LSMEM2 HYAL1 TUSC2 PARP3 RRP9 PCBP4 RPL29 AC097637.3 TWF2-DT TWF2 GLYCTK PHF7 BAP1 GNL3 PBRM1 ITIH3 ENSG00000243696 MUSTN1 CCDC66 IL17RD
DNAH12 ENSG00000174840 AC092418.2 SLMAP ABHD6 FHIT CEP15 PTPRG-AS1 CADPS PSMD6-AS1 LINC00994 ENSG00000239926 MAGI1 TMF1 UBA3 ARL6IP5 MITF SAMMSON MIR1284 CADM2 CHMP2B MIR4795 PROS1 RIOX2 AC026100.1
CLDND1 CLDND1-AS1 ST3GAL6 ENSG00000239445 DCBLD2 AC091212.1 FILIP1L ENSG00000184220 NIT2 TOMM70 LNP1 TMEM45A ADGRG7 TFG PCNP RPL24 ENSG00000244119 AC020651.2 CBLB ENSG00000288848 ENSG00000239828 LINC01990 LINC00636 IFT57 NECTIN3
ENSG00000242242 ENSG00000240766 PHLDB2 SLC9C1 QTRT2 CCDC191 DRD3 ZBTB20-AS4 AC026341.1 ENSG00000288896 AC092468.1 ENSG00000243276 POGLUT1 TIMMDC1 ENSG00000272662 GPR156 RABL3 GTF2E1 CSTA WDR5B ENSG00000242531 WDR5B-DT SEC22A ADCY5 MYLK
KALRN AC022336.2 UMPS ENSG00000288713 ITGB5 ZNF148 ENSG00000289324 SLC41A3 LOC124909425 LOC124909426 LOC105374088 AC063919.1 CHCHD6 MCM2 TPRA1 PODXL2 ENSG00000285600 AC117480.1 GATA2 RPN1 RAB7A AC112484.3 ENSG00000290242 ISY1 ISY1-RAB43
ENSG00000288996 CNBP LOC105374101 COPG1 H1-10 ENSG00000206417 ENSG00000248916 RPL32P3 EFCAB12 CARMIL2P1 PIK3R4 ATP2C1 CPNE4 ENSG00000251614 NPHP3 NPHP3-AS1 NPHP3-ACAD11 ENSG00000201827 CDV3 TF SLCO2A1 ENSG00000243832 RYK ENSG00000240006 EPHB1
PCCB ENSG00000240695 CEP70 LINC01391 COPB2 COPB2-DT RBP1 ENSG00000242390 LARP7P4 PLOD2 HLTF HLTF-AS1 TM4SF18 AC108751.4 TM4SF4 EEF1A1P45 PFN2 MBNL1 LOC102724289 DHX36 PLCH1 MISO1 SLC33A1 ENSG00000284952 LOC105374174
SSR3 LINC02029 CCNL1 RNA5SP146 AC092944.1 VEPH1 RSRC1 MLF1 MLF1-DT TRIM59 TRIM59-IFT80 KPNA4 KRT8P12 RPL23AP42 ENSG00000243044 ZBBX MECOM GPR160 CLDN11 ENSG00000285218 SLC7A14-AS1 ENSG00000287899 FNDC3B LOC124900562 LINC02015
PIK3CA KCNMB3 MFN1 ACTL6A NDUFB5 MRPL47 ENSG00000288698 TTC14 TTC14-DT FXR1 B3GNT5 SNHG33 YEATS2 ABCC5 EIF2B5 ENSG00000272721 PSMD2 EIF4G1 THPO ENSG00000289500 DGKG HRG ENSG00000197099 HRGP1 KNG1
SST ENSG00000289331 ENSG00000290021 AC092941.1 AC092941.2 GMNC OPA1 EEF1A1P23 LOC102724877 CPN2 ENSG00000232873 RNU6-25P PPP1R2 AC069213.1 AC124944.3 TNK2 ENSG00000224614 UBXN7 FBXO45 WDR53 PAK2 NCBP2-AS1 MIR4797 RNU6-621P RNU6-821P
PIGG ZNF721 PCGF3 PCGF3-AS2 AC139887.3 SPON2 CTBP1 CTBP1-DT TACC3 TMEM129 NSD2 MXD4 RNF4 ADD1 AL121750.1 ENSG00000249673 ENSG00000216560 LYAR ZBTB49 EVC EVC2 S100P ENSG00000279859 BLOC1S4 TBC1D14
AC097382.3 GRPEL1 ENSG00000245468 PSAPL1 AFAP1 LOC389199 ENSG00000249219 AC007370.1 RAB28 NKX3-2 ENSG00000250634 CC2D2A ENSG00000286280 QDPR CLRN2 ENSG00000283219 LCORL PACRGL ENSG00000289849 ADGRA3 AC093607.1 ATP5MGP3 PI4K2B SEPSECS ENSG00000281501
SLC34A2 TBC1D19 PGCKA1 ENSG00000279386 ENSG00000280015 KLF3 ENSG00000231160 TLR1 FAM114A1 MIR574 KLHL5 UBE2K RHOH LINC02265 RNU6-1195P TMEM33 ENSG00000249771 GUF1 SLAIN2 FRYL OCIAD1 SPATA18 ERVMER34-1 FIP1L1 ENSG00000282278
LNX1 LNX1-AS2 CHIC2 SRD5A3-AS1 CRACD POLR2B NOA1 ENSG00000205682 LOC105377261 LOC100422188 YTHDC1 ENSG00000162840 ENSG00000289942 ENSG00000249472 UGT2B10 ENSG00000248547 ENSG00000249985 UGT2A3 ENSG00000251685 UGT2B7 LOC642474 UGT2B11-AS1 UGT2B11 ENSG00000249763 ENSG00000250612
ENSG00000215110 HTN1 ODAM AFP AFM SOWAHB CNOT6L ENSG00000289379 MRPL1 FRAS1 ANXA3 ENSG00000234568 ENOPH1 HNRNPDL PLAC8 HELQ MRPS18C ABRAXAS1 C4orf36 ENSG00000284968 RN7SL681P NUDT9 SPP1 PKD2 AC131944.1
FAM13A SMARCAD1 SMARCAD1-DT PDLIM5 RAP1GDS1 ENSG00000214559 ENSG00000289532 EIF4E AC019131.1 ADH1C TRMT10A PPP3CA PPP3CA-DT ENSG00000248161 NFKB1 ENSG00000224207 BDH2 CXXC4-AS1 CXXC4 TET2 PAPSS1 SGMS2 CYP2U1-AS1 RPL34 RPL34-DT
SEC24B SEC24B-AS1 ENSG00000288913 LINC02945 ENSG00000243280 ALPK1 NEUROG2 NEUROG2-AS1 ZGRF1 LARP7 ANK2-AS1 ANK2 CAMK2D METTL14-DT GTF2IP12 ENSG00000291203 PDE5A LOC124900774 FAT4 INTU HSPA4L LARP1B PGRMC2 LINC02615 AC078850.2
JADE1 SCLT1 C4orf33 SLC7A11 ELF2 RNU6-506P ENSG00000145391 AC112236.2 ELMOD2 ENSG00000249661 NOAZFP USP38 USP38-DT GAB1 GUSBP5 C4orf51 ZNF827 AC097372.1 ARHGAP10 NR3C2 LRBA FHIP1A ENSG00000251455 GATB FBXW7
ARFIP1 TIGD4 FHDC1 ENSG00000287642 AC093599.1 TRIM2 ENSG00000288637 MND1 TLR2P1 ENSG00000249819 GASK1B-AS1 GASK1B C4orf46 FNIP2 RAPGEF2 TMEM192 MSMO1 RNY4P17 ENSG00000251171 NEK1 CLCN3 FBXO8 CEP44 HPGD ENSG00000251584
RNA5SP173 AC019193.2 CDKN2AIP ING2 ING2-DT STOX2 LINC02363 ENSG00000249096 ENSG00000271538 AC084871.1 ENSG00000286256 MIR4455 LRP2BP ANKRD37 PDLIM3 TLR3 KLKB1 AC107050.1 MIR4456 TERT ENSG00000271119 ENSG00000291055 AC106799.1 ICE1 ICE1-DT
NSUN2 SRD5A1 AC122710.1 CFAP90 CCT5 ATPSCKMT MARCHF6 MARCHF6-DT TRIO MYO10 BASP1 BASP1-AS1 PURPL RNU6-1079P TARS1 ENSG00000249572 ENSG00000250767 LOC124900957 ENSG00000290548 TTC23L TTC23L-AS1 NADK2 NIPBL NIPBL-DT KRT18P31
ENSG00000248461 LIFR-AS1 ENSG00000250629 C7 ENSG00000286656 ENSG00000289206 ENSG00000188850 HCN1 NDUFS4 SNX18 CCNO CCNO-DT SLC38A9 ANKRD55-AS1 RNU6-299P ENSG00000248727 AC008391.1 GPBP1 ENSG00000289152 PDE4D PART1 ENSG00000273701 ENSG00000275634 SMIM15 ENSG00000251279
ENSG00000251682 KIF2A ENSG00000288643 IPO11 HTR1A MAST4 ENSG00000229666 AC024581.1 PIK3R1 MAP1B ENSG00000285804 MRPS27 RN7SL153P TNPO1 ENSG00000249085 FCHO2 ENSG00000272081 LOC340090 BTF3 ENSG00000272525 ARHGEF28 GCNT4 ANKDD1B POC5 ENSG00000250574
ZBED3 ZBED3-AS1 PDE8B AP3B1 LOC124901013 FAM151B FAM151B-DT AC008434.1 SSBP2 ATG10 AC008885.2 XRCC4 TMEM167A VCAN COX7C RASA1 CETN3 CETN3-AS1 AC093281.2 NR2F1-AS1 ARB2A ARB2A-DT SLF1 KIAA0825 AC025766.1
ENSG00000249175 CAST ERAP2 AC009126.1 FAM174A FAM174A-DT NUDT12 ENSG00000251026 RN7SKP57 EPB41L4A-DT MCC YTHDC2 LOC105379130 LOC124901048 ARL14EPL DTWD2 ENSG00000250678 SRFBP1 LOX SNX24 CSNK1G3 AC025465.1 ZNF608 ENSG00000248752 GRAMD2B
LMNB1 LMNB1-DT ENSG00000251680 LYRM7 RAPGEF6 FNIP1 ENSG00000273217 ENSG00000279584 SLC22A4 SEPTIN8 GDF9 UQCRQ LEAP2 ATP6V0E1P1 AC010307.3 ENSG00000250244 TCF7 SKP1 ENSG00000250564 AC005355.1 PITX1 PITX1-AS1 MACROH2A1 AC026691.1 IL9
VTRNA2-1 Vault-3 SMIM32 TRPC7 HNRNPA0 ENSG00000287067 FAM13B ENSG00000246323 RNU6-1148P CTNNA1 SNORA74D MATR3 MZB1 EIF4EBP3 IK NDUFA2 MIR3655 VTRNA1-1 ENSG00000292256 PCDHA7 PCDHA8 PCDHA11 ENSG00000288892 PCDHB2 PCDHB9
AC005618.1 PCDHGB1 AC005618.3 ENSG00000254099 ENSG00000280047 ENSG00000285605 RPL35AP17 ENSG00000239602 LARS1 AFAP1L1 ENSG00000251583 RPS14 ENSG00000254333 NDST1 IRGM ZNF300 GM2A SPARC RN7SKP232 GLRA1 SAP30L SAP30L-AS1 LARP1 MIR378H CNOT8
HAVCR2 SOX30 C5orf52 LSM11 LINC01932 CCNJL MAT2B ENSG00000253978 ENSG00000253348 FGF18 SH3PXD2B LOC105377727 ENSG00000270243 ATP6V0E1 CREBRF STC2 BOD1 CPEB4 ENSG00000289085 AC091393.2 SFXN1 KIAA1191 CDHR2 RN7SL684P LMAN2
RGS14 GRK6 DBN1 PDLIM7 DDX41 NHP2 ENSG00000289726 ZNF879 ENSG00000290043 CBY3 CANX MRNIP MRNIP-DT ENSG00000285865 RNF130 ENSG00000278965 ZFP62 LINC01962 ENSG00000250222 AC008443.4 SNORD96A FOXQ1 ENSG00000280916 GMDS-DT MYLK4
WRNIP1 NQO2 NQO2-AS1 LINC02525 TUBB2B ENSG00000288840 SLC22A23 ENSG00000270504 TGILR AL138831.2 ENSG00000288904 LYRM4-AS1 ENSG00000279368 AL139095.5 ENSG00000238221 SSR1 ENSG00000230570 ENSG00000219993 DSP DSP-AS1 LOC105374910 AL138885.2 AL138885.3 GCM2 ENSG00000235051
SMIM13 AL139807.1 NEDD9 ENSG00000233656 LOC101928253 HIVEP1 RANBP9 ENSG00000271888 CAP2 FAM8A1 ENSG00000286885 DEK E2F3 ENSG00000289981 AL512380.2 NRSN1 DCDC2 KAAG1 KIAA0319 TDP2 ACOT13 ENSG00000288851 GMNN ENSG00000282804 H4C3
H2AC6 H4C5 H2BC8 H2AC8 H1-3 H3C7 H4C8 ENSG00000289447 BTN2A3P H2BC12 MIR3143 H2AC12 LINC01012 H2BC14 H2AC14 H4C11 H4C12 H2AC15 ZSCAN23 ENSG00000286819 Z98745.2 SCAND3-AS1 COX8CP1 ENSG00000287279 ENSG00000225173
LINC01623 ENSG00000204709 HCG15 UBD ENSG00000227262 HLA-K ENSG00000236603 LINC02569 PRR3 GNL1 MRPS18B PPP1R10 ATAT1 PSORS1C1 LINC01149 MICB APOM BAG6 CSNK2B GPANK1 LY6G6D DDAH2 MSH5 MSH5-SAPCD1 SAPCD1
CFB SKIC2 NELFE PRRT1 PPT2 PPT2-EGFL8 LOC100507547 ENSG00000285085 TAP1 PSMB9 BRD2 AL645941.1 HSD17B8 TAPBP DAXX KIFC1 SYNGAP1 ITPR3 UQCC2 LEMD2 KRT18P9 NUDT3 RPL10A TEAD3 FKBP5
MAPK13 BRPF3 ENSG00000246982 CDKN1A DINOL PI16 RNF8 KIF6 FOXP4 FOXP4-AS1 TFEB USP49 BYSL MED20 ENSG00000288721 C6orf132 RPL7L1 AL035587.3 ENSG00000231113 GNMT KLHDC3 MEA1 SLC22A7 CRIP3 ENSG00000220614
GTPBP2 MAD2L1BP EXOSC8P1 VEGFA LINC01512 LOC124901321 ENSG00000231881 SUPT3H CD2AP ENSG00000270761 ENSG00000225613 MCM3 GSTA2 CILK1 ELOVL5 TINAG DST BAG2 ENSG00000226803 PRIM2 PHF3 OGFRL1 SLC17A5 CD109 CD109-AS1
HMGN3 HMGN3-AS1 ENSG00000279659 SH3BGRL2 ENSG00000279022 LOC124900219 ENSG00000219702 LINC01526 IBTK DOP1A PGM3 RWDD2A CEP162 ENSG00000216523 SNX14 HTR1E SLC35A1 AKIRIN2 CNR1 BACH2 ENSG00000260271 GPR63 POU3F2 FBXL4 COQ3
PNISR ENSG00000228506 LIN28B-AS1 ENSG00000290011 ENSG00000284999 PRDM1 ENSG00000289020 LINC02532 CD24 BEND3 SCML4 RNU6-437P RNU6-653P CCDC162P FIG4 AK9 ENSG00000286691 WASF1 CDC40 ENSG00000287268 LOC105377940 RNU6-957P RNU6-1115P RBISP4 FYN
FYN-DT LINC02527 LOC124901497 ENSG00000236347 MARCKS MROCKI LINC02880 ENSG00000228624 CALHM4 VGLL2 ENSG00000287253 MCM9 AL137009.1 TBC1D32 ENSG00000277408 PKIB ENSG00000286299 HEY2 NCOA7-AS1 L3MBTL3 SMLR1 MIR548H5 CCN2 LINC01013 ENSG00000223586
TBPL1 LOC128092253 SLC2A12 SGK1 ENSG00000220378 LINC03002 AL121970.1 AL023693.1 AL360178.2 AL135902.2 IL20RA ENSG00000220412 ENSG00000226004 ENSG00000229922 ENSG00000274594 CCDC28A CCDC28A-AS1 LOC102723690 ENSG00000288714 ENSG00000236822 ENSG00000237494 AL023581.1 PLAGL1 ENSG00000289850 AL138916.1
STXBP5-AS1 AL033504.1 SASH1 TAB2 LRP11 RAET1E-AS1 RAET1E ENSG00000285991 RAET1K ULBP3 DCPH1 RMND1 VIP IPCEF1 TIAM2 AL031773.1 LOC115308161 AL391863.2 AL139330.1 LOC124901447 TMEM181 ACAT2 SOD2-OT1 SOD2 MRPL18
TCP1 LPAL2 AL109933.1 PLG PACRG-AS3 Z97205.2 ENSG00000280057 RPS6KA2 RNASET2 MIR3939 CEP43 Z94721.1 ENSG00000272980 Z94721.3 CCR6 UNC93A AL356123.1 ENSG00000289838 LINC01558 ENSG00000235994 FRMD1 AL611929.1 ENSG00000237987 LINC00574 LINC00242
AL078605.1 PSMB1 TBP AL731684.1 AC093627.3 PRKAR1B-AS1 SUN1 ADAP1 TMEM184A CHST12 RN7SKP130 AC072054.1 AC092428.1 RNU6-215P WIPI2 ENSG00000188365 AC093620.1 TNRC18 ENSG00000290091 ACTB AC006483.2 RN7SL556P FAM220A SMIM10L3 LOC124901582
ZNF316 LOC107986763 GLCCI1 ENSG00000233108 PHF14 THSD7A ARL4A ETV1 LOC105375168 ANKMY2 BZW2 TSPAN13 AGR2 LOC105375170 ENSG00000236318 ITGB8 SP8 SP4 ENSG00000290069 IL6 ENSG00000234513 AK3P3 ENSG00000289109 TRA2A CCDC126
LOC100506236 ENSG00000289053 SNX10-AS1 LINC02981 ENSG00000253552 HOXA5 HOXA10 HOXA10-HOXA9 HOXA11-AS HIBADH CPVL ENSG00000227014 FKBP14 AC005154.4 BMPER NCAPD2P1 RN7SL132P MATCAP2 AC007349.3 ELMO1-AS1 SFRP4 STARD3NL ENSG00000188185 ENSG00000226220 MPLKIP
SUGCT ENSG00000290065 LINC00957 ENSG00000285596 ENSG00000290758 ENSG00000279853 PPIA H2AZ2 IGFBP1 LINC03211 TNS3 PKD1L1 DDC LANCL2 VOPP1 ZNF680 ZNF107 ZNF138 LOC441239 ENSG00000152926 ERV3-1 ENSG00000239985 CCT6A3P ENSG00000289108 ENSG00000282381
ZNF92 ENSG00000272693 LINC03006 RNU6-313P LOC100996437 RABGEF1 AC027644.3 ENSG00000232546 TMEM248 AUTS2 CT66 ENSG00000270694 SBDSP1 TRIM74 TRIM50 VPS37D CLIP2 ENSG00000287815 GTF2IRD1 HIP1 CCL26 RHBDD2 ENSG00000289059 AC006972.1 CCDC146
ENSG00000214439 ENSG00000291121 ENSG00000237620 MAGI2-AS3 GNAI1 AC003988.1 ELAPOR2 RUNDC3B ADAM22 AC002064.2 ENSG00000105793 ENSG00000280440 AKAP9 CHCHD4P1 PEX1 RBM48 VPS50 PON3 ENSG00000290101 PON2 ASB4 PDK4 SLC25A13 SDHAF3 KPNA7
PDAP1 BUD31 PTCD1 CPSF4 ZNF394 CYP3A5 GJC3 AC004522.3 AZGP1 AZGP1P1 MIR25 MIR93 MIR106B TRAPPC14 STAG3 GPC2 ZCWPW1 MEPCE SPACDR ENSG00000289886 FBXO24 GNB2 AZGP1P2 IFT22 SH2B2
FBXL13 ARMC10 SLC26A5 ENSG00000225329 ENSG00000228393 SRPK2 RINT1 ATXN7L1 BCAP29 AC004839.2 CBLL1 CBLL1-AS1 PNPLA8 ENSG00000226965 IMMP2L RNA5SP237 DOCK4 ZNF277 ENSG00000180019 FOXP2 ENSG00000275359 ENSG00000004866 ENSG00000277583 ENSG00000287829 ENSG00000213310
NDUFA5 HYAL4 POT1 ENSG00000224897 GCC1 HILPDA HILPDA-AS1 ENSG00000273184 ENSG00000241493 IRF5 TSPAN33 SMO AC011005.4 KLHDC10 CPA1 CEP41 LINC-PINT RNU6-1010P MKLN1 MKLN1-AS AC083870.1 RNU6-1154P AC015987.1 CREB3L2 CREB3L2-AS1
RPS17P12 KIAA1549 HIPK2 MKRN1 BRAF ENSG00000242703 AC004918.4 SSBP1 WEE2-AS1 TRBV5-3 TMEM139 CASP2 ENSG00000231840 TPK1 CNTNAP2 CUL1 AC005229.4 RNY3 RNY1 GHET1 ZNF212 ENSG00000215311 AC073314.1 ENSG00000288997 ZNF746
KRABD3 ATP6V0E2 ACTR3C LRRC61 ENSG00000188707 ZNF775 CDK5 SLC4A2 TMUB1 AGAP3 ENSG00000240132 RHEB ENSG00000214106 LOC389602 DNAJB6 ENSG00000289418 ENSG00000225365 ESYT2 AC004863.1 ZNF596 ENSG00000223508 AC004908.2 ENSG00000288985 AF067845.5 AC245519.1
LOC124901872 DEFB1 CLDN23 ERI1 ENSG00000248538 MSRA ENSG00000260093 AC034111.2 GATA4 ENSG00000255144 MIR3926-1 MIR3926-2 TRMT9B AC011586.1 ENSG00000279271 ENSG00000280453 MTUS1 MTUS1-DT PSD3 CSGALNACT1-AS1 CSGALNACT1 XPO7 FHIP2B PIWIL2 ENSG00000254064
AC087854.1 AC037459.4 CCAR2 RHOBTB2 CHMP7 LOXL2 BNIP3L SDAD1P1 ELP3 ZNF395 FBXO16 FZD3 EXTL3 DUSP4 AC131254.2 MIR3148 MBOAT4 DCTN6 DCTN6-DT AC090820.2 RBPMS RBPMS-AS1 UBXN8 RNF122 AC091182.2
LINC01605 AC124067.4 ZNF703 ERLIN2 LOC102723701 AP006545.3 DDHD2 AC016813.1 HTRA4 AC108863.2 ENSG00000253665 TCIM GOLGA7 GINS4 KAT6A ENSG00000271938 ENSG00000289603 AP3M2 AC103724.3 AC090739.1 ENSG00000290028 ENSG00000286878 AC064807.2 RB1CC1 ENSG00000288818
ATP6V1H RP1 RPS20 SNORD54 ENSG00000253603 CHCHD7 PLAG1 ENSG00000253821 AC104051.1 LINC01602 FAM110B AC104350.1 ENSG00000288041 CHD7 TTPA YTHDF3 MIR124-2 LINC00251 ENSG00000285655 VXN MYBL1 PPP1R42 TERF1 RDH10 RPL7
RDH10-AS1 STAU2 UBE2W ENSG00000258677 ENSG00000286113 ELOC LY96 HNF4G ENSG00000261618 LOC101927040 MRPS28 SLC10A5 LRRCC1 CA2 ENSG00000253549 COX6B1P6 PIP4P2 CIBAR1 CIBAR1-DT AC084346.1 ENSG00000275386 NDUFAF6 CCNE2 TP53INP1 PLEKHF2
MTDH AP002982.2 VPS13B VPS13B-DT COX6C AC105328.1 MIR4471 ENSG00000253666 AP000424.2 ENSG00000202360 UBR5 ENSG00000253633 LOC101927245 FZD6 LOC105369147 CTHRC1 ENSG00000253477 ENSG00000285982 AC012564.1 EIF3E PKHD1L1 EBAG9 EBAG9UORF SYBU ENSG00000248050
EIF3H UTP23 RAD21 RAD21-AS1 MIR3610 MED30 MIR548AZ ENPP2 AC108136.1 ZHX2 ENSG00000272384 DERL1 AC068228.3 SACK1A ENSG00000253258 C8orf76 ZHX1 FBXO32 FER1L6-AS1 AC100871.2 LOC101927588 MTSS1 ZNF572 RN7SL329P ENSG00000253111
LINC02964 ENSG00000253438 MYC PVT1 ENSG00000254275 CYRIB OC90 DNAAF11 ENSG00000283197 KHDRBS3 AC040914.1 ENSG00000289741 CHRAC1 PTK2 DENND3 DENND3-AS1 ENSG00000280035 TSNARE1 LYNX1 LYNX1-SLURP2 ENSG00000243328 TOP1MT ZC3H3 RN7SKP175 AC067930.8
AC234917.1 EPPK1 PLEC MROH1 HSF1 COMMD5 RNU6-1327P KANK1 KANK1-AS1 VLDLR PUM3 ENSG00000289552 RFX3 ENSG00000232104 ENSG00000288963 CDC37L1 CDC37L1-DT MIR101-2 AL158147.1 PLGRKT ENSG00000232946 MPDZ AL162386.2 ENSG00000288876 ENSG00000237137
TTC39B AL391834.2 AL591222.1 MLLT3 ENSG00000215221 IFT74 PLAA ENSG00000225347 SMU1 AQP3 NOL6 SUGT1P1 ENSG00000231991 UBE2R2-AS1 SNORD121B ENSG00000227383 RNA5SP282 DNAI1 FAM219A VCP PIGO PIGO-AS1 CIMIP2B CCDC107 RMRP
AL133410.1 TMEM8B HRCT1 RECK ENSG00000288571 LOC105376034 TOMM5 ENSG00000256966 FRMPD1 DCAF10 SLC25A51 ENSG00000223716 ENSG00000176007 ENSG00000243085 ENSG00000229273 GLIDR MIR1299 FRG1HP RNU6-599P ENSG00000284471 RNA5SP283 LINC01410 AL512625.3 ZNG1E PIP5K1B
AL162390.1 TRPM3 ABHD17B C9orf85 ZFAND5 ENSG00000288865 ALDH1A1 RFK TLE4 FRMD3 UBQLN1 UBQLN1-AS1 QNG1 HNRNPK RMI1 AGTPBP1 NAA35 AL161447.2 ISCA1 TUT7 LOC105376127 SECISBP2 GADD45G ENSG00000285907 ENSG00000289123
NFIL3 ENSG00000233081 PRSS47P ENSG00000290645 IARS1 PHF2 MIRLET7A1HG MIRLET7D ZNF169 ENSG00000286850 MIR2278 MIR6081 ENSG00000158169 HSD17B3-AS1 AL133477.2 ZNF510 ZNF782 RNU6-798P KRT18P13 CORO2A MSANTD3 TMEFF1 PLPPR1 ENSG00000230328 BAAT
ALDOB NIPSNAP3A ENSG00000279609 TMEM38B RAD23B KLF4 CTNNAL1 EPB41L4B PALM2AKAP2 TXN ZNF883 ENSG00000291094 RNF183 POLE3 C9orf43 AL138895.1 WHRN TEX48 MEGF9 PHF19 DAB2IP TTLL11 LHX6 PDCL RC3H2
ZBTB26 NEK6 LOC613206 NR5A1 RN7SL30P PBX3 MVB12B SLC2A8 NIBAN2 STXBP1 TOR2A CDK9 MIR3960 MIR2861 ST6GALNAC6 SLC25A25 PTGES2 LCN2 SPTAN1 LOC101929270 ZER1 TBC1D13 ENSG00000224307 ENSG00000179082 AL353803.5
LINC01503 LOC124900275 NTMT1 TOR1A C9orf78 USP20 FNBP1 AL136141.1 GPR107 ENSG00000289226 ASS1 EXOSC2 FIBCD1 AIF1L NUP214 FAM78A PRRT1B TTF1 AL445645.1 GFI1B GTF3C5 LOC105376306 CEL RALGDS CACFD1
SLC2A6 BRD3OS WDR5 ENSG00000273249 RNU6ATAC PPP1R26 CAMSAP1 ENSG00000238058 GPSM1 SNAPC4 LCN15 CCDC183 ENSG00000272679 PHPT1 AL807752.2 AL807752.3 TUBB4B BX255925.4 ENTPD8 MRPL41 ARRDC1-AS1 ENSG00000233998 P2RY8 ENSG00000237490 STS
PUDP MIR4767 ENSG00000225076 CLCN4 MSL3 ENSG00000282840 ENSG00000289959 TCEANC ASB9 AP1S2 ENSG00000289237 SCML1 SCML2 CDKL5 ENSG00000237836 SH3KBP1 AL807740.1 ACOT9 SAT1 SAT1-DT LOC127933115 EIF2S3 ZFX ZFX-AS1 PDK3
TAB3 PRRG1 ENSG00000250349 DYNLT3 RPGR BCOR USP9X MAOA ENSG00000270069 ENSG00000231566 ZNF674-AS1 ZNF674 RP2 JADE3 RGN ENSG00000288759 UBA1 SLC38A5 FTSJ1 EBP ENSG00000286268 TBC1D25 RBM3 AC115618.1 PCSK1N
PIM2 OTUD5 ENSG00000288908 WDR45 CLCN5 SHROOM4 KANTR AL591212.1 KDM5C FAM120C TSR2 GNL3L PFKFB1 VCF2 RRAGB UBQLN2 FAAH2 ZXDB AMER1 AL356317.2 ZC4H2 EDA2R OPHN1 ENSG00000225925 AL158141.1
IGBP1 DLG3 DLG3-AS1 FOXO4 MED12 GJB1 NONO TAF1 PIN4 RPS4X HDAC8 ENSG00000285547 PHKA1 ENSG00000230146 MIR374A MIR545 ATRX MAGT1 BRWD3 LOC124905202 ENSG00000231643 GLA HNRNPH2 ZMAT1 BEX1
TCEAL9 TCEAL1 MORF4L2 ENSG00000231154 PSMD10 ATG4A COL4A5 ALG13 AMOT PLS3 PLS3-AS1 ZCCHC12 LINC01285 LONRF3 SEPTIN6 ENSG00000279601 UPF3B ENSG00000101883 NKAPP1 CUL4B MCTS1 MEMO1P4 STAG2 OCRL APLN
LOC105373334 ENOX2 ENSG00000232068 PABIR3 MOSPD1 LINC02243 SMIM10L2B HTATSF1 LOC105373347 MIR514B L29074.1 FMR1 FMR1-AS1 ENSG00000274086 SLC6A8 TMEM187 DNASE1L1 IKBKG DKC1 CMC4 BRCC3 MTCP1 ZFY AC011297.1 ENSG00000231988
ENSG00000114374 DDX3Y TMSB4Y ENSG00000290853
